# NRBP1 (nuclear receptor binding protein 1)

Organism: Homo sapiens
Source: KEA3, ARCHS4.coexp library
Content: genes co-expressed with the kinase across public RNA-seq samples

Co-expressed genes (300):
PCSK4, LELP1, SRRM5, SLC39A1, CFL1, TBC1D3P1, FLII, LMNTD2, TESK1, CARM1, GOLGA8F, HSFY1P1, P4HB, MLF2, PHOX2A, NT5DC4, CAPZB, ADAM6, RAB5C, GOLGA6B, ACTRT1, CYLC1, SPATA12, PPP4C, PGAM1,
PES1, CCDC63, EIF5A, PHF1, TRPC4AP, GRINA, NUP210P1, PRM3, SPATA31C1, GOLGA6L3P, PRPH, SPATA31A6, OR7E156P, CDC37, SZRD1, DNAJB8, VN1R32P, DDOST, TMEM191B, GAL, TRIP10, GARIN1B, SPATA20, AKAP4, ETNK2,
LRRIQ4, GOLGA6L7, CNOT6LP1, STIP1, GANAB, PDLIM7, VAT1, SLC39A13, LASP1, COPE, LMAN2, TBC1D26, ACSBG2, SLC9A1, SMARCD2, CCDC196, BSG, RALY, SDF4, WDR1, FBRS, SEC61A1, PTK7, UBQLN3, SPEM1,
TEKT5, GARIN3, DUSP21, GOLGA6L22, HLA-F, PRM1, CIMAP1D, RNF148, ZNF549, HOMER2P2, CHMP1A, GTF2IP20, CCDC188, TCP11, CDKN1A, PRR30, LBH, AKT1, ZMYND15, ISY1-RAB43, PSMD2, CTAGE1, TSKS, GOLGA8G, USP5,
GOLGA6C, TBC1D3, H2AP, GOLGA6L5P, MSN, ADRM1, SF3B4, CLK2P1, NSUN4, TBC1D3K, RAB35, TUBB6, SPATA31A5, SGTA, HSPA1L, GOLGA8O, SPATA31C2, OR2H1, GARIN6, TSSK6, SURF4, TMCO5B, SNX17, CERS2, LRRC74A,
ZNF582, AKAP1, FSCB, DRICH1, RPL31P57, BCAP31, ZCCHC13, PRSS37, FNDC8, RHOC, KRT33A, OR5E1P, CPAP, FUNDC2P2, PUF60, UBQLNL, SMKR1, ST6GALNAC2, TBC1D3H, GOLGA2P6, EXOC7, FBXW5, TOM1, TSSK1B, MOGS,
PCYT2, TBC1D3G, EHD1, SLC3A2, SPATA31E1, PSAP, ALK, RGS22, TTLL8, CST8, ZNF513, AGAP13P, CTNS, KIF26A, H1-7, PKM, AXDND1, GOLGA6L2, PTPA, SPATA31D1, TSSK2, TPD52L3, PSMD3, HCN4, ANKRD53,
ODF1, COPG1, GOLGA6A, FAM187B, SPATA31D5P, UBE2U, HAND2, PRSS58, SORBS3, GOLGA8T, TMEM63B, PRM2, EIF4G1, EVX2, SPANXN5, UNC5B, RAB1B, TBC1D3D, ARF1, RANGAP1, TBC1D3P2, TNP1, GNB2, AP2M1, LRTM3,
BPIFA3, SPPL2C, HOMER2P1, GARIN4, CD163L1, AAMP, NEFHP1, RNF151, DCAF1, EMP3, SPATA31A1, VCP, GOLGA6L6, CORO1B, DNAJC4, PRNT, TEX38, RAB11FIP5, PDIA3, TMED9, TMEM191A, SPATA31F1, STPG3, PPP1R2C, UBE2Z,
TBC1D28, SPATA31F2P, TPM3, TNFRSF12A, TBC1D3F, CABS1, SPATA3, PFN3, TRIM42, ZDHHC19, TPD52L2, MROH5, KEAP1, SUN5, GOLGA6L17P, GOLGA6L10, GARIN5B, NPIPB6, ACTN1, TMEM31, SOX30, PIRT, AP2A1, SPATA31D3, SMCP,
TMEM109, RPL12P3, LRRC52, ACTL7B, H1-9P, SPATA32, CCDC9, CSNK1G2, GTSF1L, OR11K1P, SPZ1, CCDC185, CD276, EIF4H, TBC1D3B, BAK1, AP1S1, MAF1, HR, RNASE11, LRRC37A6P, GIGYF2, SLC25A1P3, PPM1G, NR1H2,
RARA, TNP2, RPN1, CLPB, RNF25, GET3, TPPP2, TPM4, NECTIN2, GTF2IP12, GOLGA6D, SPATC1, SPANXN1, CALR3, GARIN2, CLPTM1, TXNDC2, MS4A14, CFAP144P1, SPATA19, APH1A, KIF2B, HYOU1, TMEM191C, SPATA31A3
